GO term: defecation
Species: Caenorhabditis elegans
Database: Gene Ontology annotations
Description: The expulsion of feces from the rectum.
Identifier: GO:0030421
Parent terms: is a excretion; is a digestive system process
Child terms with annotated genes: defecation rhythm (1)
Aspect: biological process
Evidence codes: IEA electronic annotation; IGI genetic interaction; IMP mutant phenotype

Genes annotated directly (31):
- aex-1 (C2 domain-containing protein aex-1): involved in, IMP PMID:11804572; IMP PMID:2323555
- aex-3 (MAP kinase-activating death domain protein): involved in, IMP PMID:11804572; IMP PMID:2323555
- aex-5 (Endoprotease aex-5): involved in, IMP PMID:11804572; IMP PMID:2323555
- atp-2 (ATP synthase subunit beta, mitochondrial): involved in, IMP PMID:11410594
- crt-1 (Calreticulin): involved in, IGI with itr-1 PMID:11553721
- exp-1 (Gamma-aminobutyric acid receptor exp-1): involved in, IMP PMID:14555952
- fat-3 (Delta(6)-fatty-acid desaturase fat-3;Fatty acid desaturase domain-containing protein): involved in, IMP PMID:12618397
- flr-1 (amiloride-sensitive sodium channel family protein): involved in, IMP PMID:9751741
- flr-4 (Serine/threonine-protein kinase flr-4): involved in, IMP PMID:7479775
- gon-14 (HAT C-terminal dimerization domain-containing protein): involved in, IGI with itr-1 PMID:15133127; IMP PMID:15133127
- gon-2 (LSDAT_euk domain-containing protein;Transient receptor potential channel): involved in, IGI with gtl-1 PMID:18299395; IMP PMID:18299395
- gtl-1 (TRPM SLOG domain-containing protein): involved in, IGI with gon-2 PMID:18299395; IMP PMID:18299395
- hid-1 (Protein HID1): involved in, IMP PMID:14504222
- hipr-1 (Huntington interacting protein related 1): involved in, IMP PMID:17928447
- itr-1 (Inositol 1,4,5-trisphosphate receptor itr-1): involved in, IMP PMID:10499793; IGI with crt-1 PMID:11553721
- kqt-2 (Ion transport domain-containing protein): involved in, IMP PMID:17942636
- lim-6 (LIM/homeobox protein lim-6): involved in, IMP PMID:10068647
- nuo-1 (NADH dehydrogenase): involved in, IMP PMID:11410594
- pbo-4 (Na(+)/H(+) exchanger protein 7): involved in, IMP PMID:18191228
- pbo-5 (Proton-gated ion channel subunit pbo-5): involved in, IMP PMID:18191228
- phb-1 (Mitochondrial prohibitin complex protein 1): involved in, IMP PMID:12794069; IEA
- phb-2 (Mitochondrial prohibitin complex protein 2): involved in, IMP PMID:12794069; IEA
- polg-1 (DNA-directed DNA polymerase): involved in, IMP PMID:19181702
- shn-1 (Protein shank): involved in, IGI with itr-1 PMID:15013747
- snb-1 (Synaptobrevin-1): involved in, IMP PMID:9412487
- snt-1 (C2 domain-containing protein;Synaptotagmin-1): involved in, IMP PMID:17321753
- ten-1 (EGF-like domain-containing protein;Teneurin-1;Tox-GHH domain-containing protein): involved in, IMP PMID:15936327
- unc-10 (Rab-3-interacting molecule unc-10): involved in, IMP PMID:11559854
- unc-104 (Kinesin-like protein unc-104): involved in, IMP PMID:1710172
- unc-16 (JNK-interacting protein): involved in, IMP PMID:2323555
- wts-1 (Serine/threonine-protein kinase WARTS homolog): involved in, IMP PMID:19605499

Further genes annotated to more specific terms (1):
- fbxl-1 (F-box/LRR-repeat protein fbxl-1)
